GDI1
Homo sapiens, miEAA, miRTarBase mature

microRNAs (59):
hsa-miR-8059, hsa-miR-2278, hsa-miR-6870-5p, hsa-miR-1292-5p, hsa-miR-7111-5p, hsa-miR-1287-5p, hsa-miR-5698, hsa-miR-4271, hsa-miR-505-5p, hsa-miR-6756-5p, hsa-miR-6782-5p, hsa-miR-8485, hsa-miR-4471, hsa-miR-4687-5p, hsa-miR-6828-5p, hsa-miR-4665-5p, hsa-miR-6887-5p, hsa-miR-611, hsa-miR-34a-5p, hsa-miR-7109-5p, hsa-miR-1233-3p, hsa-miR-3131, hsa-miR-2467-3p, hsa-miR-92a-2-5p, hsa-miR-6803-5p,
hsa-miR-3135b, hsa-miR-328-5p, hsa-miR-608, hsa-miR-6789-5p, hsa-miR-6501-3p, hsa-miR-6885-5p, hsa-miR-3605-5p, hsa-miR-6769b-5p, hsa-miR-4447, hsa-miR-151b, hsa-miR-4723-5p, hsa-miR-4278, hsa-miR-4525, hsa-miR-6780b-5p, hsa-miR-151a-5p, hsa-miR-6847-5p, hsa-miR-4651, hsa-miR-4468, hsa-miR-6795-5p, hsa-miR-654-5p, hsa-miR-6077, hsa-miR-222-3p, hsa-miR-6769a-5p, hsa-miR-26b-5p, hsa-miR-186-3p,
hsa-miR-625-5p, hsa-miR-298, hsa-miR-6824-5p, hsa-miR-5010-5p, hsa-miR-1275, hsa-miR-541-3p, hsa-miR-6766-5p, hsa-miR-4725-3p, hsa-miR-4472
